Organism: Caenorhabditis elegans
Source: WormEnrichr library GO Biological Process GeneRIF Predicted zscore
Set type: genes predicted for the term from their co-expression with genes already linked to it

Genes (200):
kin-2, gid-2, ncs-2, nrfl-1, unc-103, ifp-1, hlb-1, hlh-11, snf-3, cest-26, spv-1, mlk-1, F13D2.1, ceh-18, tax-6, pes-7, unc-53, C14A4.12, pes-4, nfki-1, ncr-1, iff-2, mbl-1, gfrl-1, C26D10.6,
K02A6.3, W06H8.6, nhr-3, pde-6, F46G10.2, pde-4, kin-1, T19D12.6, rpy-1, F49E2.2, maph-1.1, nep-11, blmp-1, egl-44, H11E01.3, F54D1.6, soc-2, F32B5.7, sek-1, mdl-1, T12A7.2, sma-9, pitp-1, kcc-2, hlh-30,
K02C4.5, zyx-1, inx-1, Y43E12A.2, srr-4, dyn-1, clh-1, rpl-11.2, F14B8.5, lin-59, lin-1, asd-2, unc-64, sup-37, unc-82, F32B5.6, rskn-2, pan-1, nep-2, egl-30, inx-5, nhr-88, lin-14, dlk-1, hda-4,
ets-4, eps-8, deb-1, zip-2, pry-1, nlg-1, kin-29, dep-1, lfe-2, F35B12.9, itx-1, ptp-1, unc-83, plc-1, W05B5.1, ucr-2.1, daf-5, exc-5, plc-2, C18B2.4, saeg-1, clp-4, tep-1, lin-17, ifo-1,
rpl-23A.1, catp-1, mrp-2, zip-9, kgb-1, bam-2, exc-7, cpna-1, mrp-1, zfh-2, fln-2, ace-2, ncx-2, lim-9, ZK470.2, T23F2.2, vha-20, mca-2, gei-1, ZC190.4, catp-7, hir-1, mfsc-1, crim-1, shn-1,
ifbp-1, F43B10.1, nhr-45, trak-1, C34F6.10, tmem-184, yap-1, frm-7, egl-13, abts-3, T13H5.1, T21B6.3, lin-18, M04C3.1, unc-9, F22E12.1, hif-1, pqm-1, jph-1, lec-3, mef-2, mab-31, egl-19, egl-8, tub-2,
wdr-62, B0198.3, nkb-3, klp-4, bar-1, oac-46, unc-49, pat-2, syx-2, unc-14, dyc-1, unc-43, eef-1A.2, tom-1, atgp-1, lev-10, nhr-1, nhr-14, F28C1.3, sem-4, let-756, camt-1, aex-3, F47G3.1, tag-343,
H10E21.5, F21D12.3, dnbp-1, F41C3.2, klc-2, unc-73, myrf-1, twk-8, inx-13, egl-15, xbx-5, acy-3, ccch-1, slo-1, frm-3, unc-13, tps-1, T01E8.1, unk-1, vhp-1, rig-3, pat-12, ampd-1, nhx-4, tpa-1

Set: regulation of innate immune response (GO:0045088)
